# PMC5504484 F4

Organism: Homo sapiens
Source: Enrichr library PFOCR Pathways 2023
Set type: genes read from a pathway figure of a published paper
Resource: https://pfocr.wikipathways.org/

Genes (23):
BID, CRK, SUFU, CCND1, RBL1, IRS1, BRAF, BAD, APC, MYC, STK36, DAXX, GRB2, SMO, DAO, BAX, MAX, NCSTN, SMAD4, LEF1, JUN, SMAD7, ATM

Study: PMC5504484
